Organism: Rattus norvegicus
Source: Wikipathways, Enrichment Map gene sets

Genes (11):
- Adra1a (adrenoceptor alpha 1A)
- Crh (corticotropin releasing hormone)
- Fos (Fos proto-oncogene, AP-1 transcription factor subunit)
- Grin2d (glutamate ionotropic receptor NMDA type subunit 2D)
- Htr1a (5-hydroxytryptamine receptor 1A)
- Htr2a (5-hydroxytryptamine receptor 2A)
- Htr2c (5-hydroxytryptamine receptor 2C)
- Nlgn1 (neuroligin 1)
- Plek (pleckstrin)
- Ppp3ca (protein phosphatase 3 catalytic subunit alpha)
- Prkcb (protein kinase C, beta)

Pathway: Serotonin and anxiety
Identifier: WP2132
